# normal cell wall biogenesis

Organism: Schizosaccharomyces pombe
Source: PomBase single-locus phenotype annotations

A cellular process phenotype observed in the vegetative growth phase of the life cycle in which cell wall biogenesis is normal (i.e. indistinguishable from wild type).

Genes whose perturbation gives this phenotype (3):
- pps1 (CDP-diacylglycerol-serine O-phosphatidyltransferase Pps1): pps1delta (deletion, microscopy) PMID:17905925
- scd1 (RhoGEF Scd1): scd1delta (deletion, microscopy) PMID:21849474
- scd2 (Cdc42 GTPase complex scaffold subunit Scd2): scd2delta (deletion, microscopy) PMID:21849474

Identifier: FYPO:0001293
Synonyms: normal cell wall biogenesis during vegetative growth; normal fungal-type cell wall biogenesis
Parent terms: is a normal cellular process during vegetative growth
